GO term: regulation of metanephric nephron tubule epithelial cell differentiation
Species: Rattus norvegicus
Database: Gene Ontology annotations
Description: Any process that modulates the frequency, rate or extent of metanephric nephron tubule epithelial cell differentiation.
Identifier: GO:0072307
Parent terms: is a regulation of nephron tubule epithelial cell differentiation
Regulates: regulates metanephric nephron tubule epithelial cell differentiation
Aspect: biological process
Evidence codes: IEA electronic annotation; ISO sequence orthology

Genes annotated directly (5):
- Fat4 (FAT atypical cadherin 4): acts upstream of or within, ISO
- Lif (LIF, interleukin 6 family cytokine): involved in, ISO
- Pax2 (paired box 2): involved in, ISO
- Wwtr1 (WW domain containing transcription regulator 1): acts upstream of or within, ISO | involved in, IEA
- Yap1 (Yes1 associated transcriptional regulator): acts upstream of or within, ISO | involved in, IEA
